# facioscapulohumeral muscular dystrophy

Organism: Homo sapiens
Source: GenCC gene-disease validity submissions

Genes (3):
- DNMT3B (DNA methyltransferase 3 beta): supportive (autosomal dominant, Orphanet) PMID:27153398
- LRIF1 (ligand dependent nuclear receptor interacting factor 1): moderate (autosomal recessive, PanelApp Australia) PMID:32467133
- SMCHD1 (structural maintenance of chromosomes flexible hinge domain containing 1): supportive (autosomal dominant, Orphanet) PMID:23143600 PMID:24128691

Identifier: MONDO:0001347
